# Mitochondrial unfolded protein response (UPRmt)

Organism: Rattus norvegicus
Source: Reactome, Enrichment Map gene sets
Note: members projected from human orthologs

Genes (8):
Hspa1b, Akt1, Esr1, Dnaja1, Hsf1, Hspa1a, Foxo3, Sirt3

Identifier: R-RNO-9841251.1
